iron ion binding
Sus scrofa, Gene Ontology annotations

Binding to an iron (Fe) ion.

Identifier: GO:0005506
Synonyms: iron binding
Parent terms: is a transition metal ion binding
Child terms with annotated genes: ferrous iron binding (30); ferric iron binding (21)
Aspect: molecular function
Evidence codes: IBA biological aspect of ancestor; IDA direct assay; IEA electronic annotation; ISS sequence or structural similarity

Genes annotated directly (3):
- ALOX15 (arachidonate 15-lipoxygenase): enables, IDA PMID:8305485; IEA
- FTL (ferritin light chain): enables, ISS
- SCD (stearoyl-CoA desaturase): enables, ISS; IEA

Genes annotated directly: enables, IEA (153):
A0A286ZQC2 A0A5G2QCB1 A0A8D0YZP3 A0A8W4FH73 A0A8W4FHR4 A0A8W4FII9 A0A8W4FKI0 ACO2 ADI1 ADO ALKBH1 ALKBH2 ALKBH3 ALKBH6 ALKBH8 ALOX12 ALOX12B ALOX15B ALOX5 ALOXE3 AOX1 AOX2 AOX4 BBOX1 CDK5RAP1
CDKAL1 CDO1 CH25H CYB561 CYB561A3 CYBRD1 CYGB CYP11A1 CYP11B1 CYP11B2 CYP17A1 CYP19A1 CYP19A2 CYP1A1 CYP1A2 CYP1B1 CYP20A1 CYP21A1 CYP24A1 CYP26A1 CYP26B1 CYP26C1 CYP27A1 CYP2A19 CYP2B6B
CYP2C293 CYP2C297 CYP2C301 CYP2C33 CYP2C42 CYP2C49 CYP2D6 CYP2E1 CYP2F1 CYP2G2 CYP2J33 CYP2J34 CYP2J35 CYP2J93 CYP2R1 CYP2S1 CYP2U1 CYP2W1 CYP39A1 CYP3A22 CYP3A227 CYP3A29 CYP46A1 CYP4A21 CYP4A23
CYP4A24 CYP4A90 CYP4B1 CYP4F22 CYP4F3 CYP4F55 CYP4V2 CYP4X1 CYP51A1 CYP7A1 CYP7B1 CYP8B1 EGLN1 EGLN3 ETHE1 F1S3X0 FA2H FAXDC2 FBXL5 FECH FTMT HAAO HBA HBQ1 HBZ
ISCU JMJD6 KDM3A KDM7A LCN2 LOC100627093 LOC100739101 LOC100739741 LOC102167481 LOC110255237 LOC110255311 LOC110259328 LOC110259329 LOC110259958 LOC110261221 LOC403333 LTF MELTF METTL1 MIOX MSMO1 NFU1 OGFOD1 OGFOD2 OGFOD3
P02009 P3H1 P3H2 P3H3 P4HA1 P4HA2 P4HA3 P4HTM PAH PHF2 PHF8 PLOD1 PLOD2 PLOD3 PPEF1 PTGIS RAB4B RIOX1 RIOX2 SC5D TBXAS1 TET1 TH TMLHE TPH1
TPH2 TYW5 XDH

Genes annotated directly: enables, IBA (4):
DPH3, ABCE1, ISCA2, A0A8W4FGS4

Further genes annotated to more specific terms (23):
- A0A286ZRK1
- A0A287A5K8
- A0A287AF21
- A0A287B9Z5
- A0A5G2QZD3
- A0A8D2BP27
- A0A8W4FB28
- A0A8W4FM29
- ACP5 (acid phosphatase 5, tartrate resistant)
- DNAJC24 (DnaJ heat shock protein family (Hsp40) member C24)
- F1RXT0
- F1SJA8
- F1SUK9
- FTH1 (ferritin heavy chain 1)
- FTHL17 (ferritin heavy chain like 17)
- FTO (FTO alpha-ketoglutarate dependent dioxygenase)
- FXN (frataxin)
- HIF1AN (hypoxia inducible factor 1 subunit alpha inhibitor)
- I3LP88
- LOC102162930
- PHYH (phytanoyl-CoA 2-hydroxylase)
- SNCA (synuclein alpha)
- TF (transferrin)
